# Olivopontocerebellar atrophy

Organism: Homo sapiens
Source: Enrichr library Rare Diseases AutoRIF ARCHS4 Predictions
Set type: genes associated with a disease
Resource: https://amp.pharm.mssm.edu/geneshot/

Genes (200):
GAS7, CHD5, SCN2A, IGSF8, ATP1B2, COBL, SLC22A17, SLC25A18, PPFIA3, CHN1, RASGRF1, NAPB, NCDN, ADGRB2, GNAO1, MAPK8IP2, SLC8A2, GALNT17, PHYHIP, GABBR2, FAM168A, PRKCG, PLEKHB1, CABP1, PNMA8B,
NDRG4, PACSIN1, CLSTN3, GABBR1, RAP1GAP, RIMS3, EPB41L1, CALM1, DNM1, GPRC5B, SYT11, PDZD4, KCNS1, SCN2B, B3GAT1, SLC6A1, SLC1A2, KCNC3, KCNA2, ASPNAT, EPB41L3, ARNT2, ATP1A3, GDI1, MAP3K10,
PPP3R1, UNC13A, KCNJ9, HPCA, GRIN2A, STX1B, SEPTIN5, BRSK1, TMEM151B, LGI3, NRXN2, MAPRE3, MCF2L, NDRG2, SYN1, CADM2, TUBB4A, CALM3, HCN2, SCAMP5, KCNJ10, FGF1, SV2B, HAPLN4, CPLX1,
CAMK2A, GABRA1, NCS1, KIF5A, ATP2B2, SLC6A17, SNPH, NRGN, ABR, UNC5A, TEF, ETNPPL, MOBP, MTURN, TOLLIP, MBP, RAB3A, SPTBN4, LYNX1, RAB6B, KCNT1, SNAP91, SNAP25, OLFM1, NGEF,
CLIP3, PEX5L, KCNJ4, DAGLA, FAM163B, PPP2R2C, TMEM235, SYN2, ABCA2, ATP1A2, NPTX1, THRA, AGAP2, SULT4A1, SLC25A23, DNM3, DLGAP1, TPPP, CPLX2, ITPK1, DIRAS1, GABRD, MAPK8IP1, CADM3, DOCK3,
RP5-1187M17.10, FBXL16, SRCIN1, PSD, SYNGR1, CASKIN1, HPCAL4, VAMP2, RAPGEF4, GRIN1, IDS, ADAM11, FAIM2, PRKAR1B, ATP6V0A1, BSN, KIF3C, ABAT, LMTK1, KCNQ2, LMTK3, SLC6A7, RAPGEF5, TMEM151A, QDPR,
SEPTIN4, FAM131B, SLC12A5, STXBP1, WBP2, PAQR6, DIRAS2, ATP2B3, YWHAG, OPALIN, KCNH3, PHF24, IQSEC3, AK5, SYT1, CA11, DLG4, CAMK2B, DNAJC6, SCN1B, KIF1A, DLG2, ADCY1, DNAJB2, GABRG2,
APLP1, TMOD2, RPH3A, CCK, KCNC1, SNCB, CEND1, OGDHL, MAP1A, PCDHGC5, CHRM1, VSNL1, RUNDC3A, AIFM3, SLC17A7, YWHAH, CPNE6, TMEM59L, ERMN, JPH3, SIRPA, CAMKK2, NPTXR, KIAA0513, SYP
